Set: abnormal anxiety-related response
Species: Mus musculus (genes given as human orthologs)
Database: Harmonizome dataset MPO Gene-Phenotype Associations
Description: altered emotional response related to anticipation of a non-specific threat (Mammalian Phenotype Ontology, MP_0001362)
Link: http://www.informatics.jax.org/searches/Phat.cgi?id=MP:0001362
Set type: phenotype
Association: gene-phenotype associations from phenotyping studies of knockout mice
Measurement: association by various assays depending on phenotype

Genes (224):
CAMK2A DRD3 NPY SV2C ULK2 OPHN1 CERS1 GABRD SLC2A3 MYO7A CRHR1 GRIA4 LRRN1 PPARGC1A COMT OPRD1 CAMK4 ARX RASD2 RLN3 CDKL5 GAD2 SLITRK5 GPR19 KCNH5
WFS1 PITX3 B4GALT5 ESR2 CHL1 FEV ALS2 CREM SHANK3 MC2R MAPK8IP2 MAPT TPH2 GRIN2B NPY2R ADCY8 DISC1 TRPV1 FOS BDNF ADGRL3 HPRT1 FABP7 NLGN3 DLG4
GPR83 CHRNA4 NTRK2 CHD6 B3GALT2 CPLX2 LPAR5 GRIN1 CPEB3 EMC10 MAP6 MCHR1 PLAT WASF1 TAC1 DDC CCKBR RIC8A APOE NOS3 INS BBS4 CTNS RAI1 GBX1
CACNA1E FSHR GRIA1 PSAP TACR1 MYG1 RNF103 CADPS2 PTPRA ARHGEF9 LSAMP GTF2IRD1 L1CAM GRM3 LRRTM1 THRA CACNA1B CNIH1 DCDC2 IDUA PLAUR TLR3 IGF2BP1 SRR PENK
S100A1 SLC6A4 ATP1A3 GABBR1 CRHBP TRHR VAMP7 MMP24 HDC FAM3D TUBA1A SPRED1 TBX1 SLC17A7 VIM FOLH1 AKAP5 ATP1A1 GPR26 ELFN1 HCN1 CNR1 GABBR2 UCN TNF
HTR2A B3GNT2 HTR4 ATP1A2 DRD2 KCNJ11 GIT1 NOS1 NENF GRN MAS1 HRH3 NDST3 SLC6A2 SYNPO BACE1 LRRC7 OXT IL6 CRHR2 TNC GRM8 NPEPPS TRPC5 SSTR2
CSK ADORA1 STX1A PDYN GJB6 KCNC2 HTR1B KCNIP3 DYNC1LI1 RGS2 PCSK1N GRIN3B TMEM43 SHANK1 FGFBP3 KALRN NAGLU SHANK2 EPM2AIP1 SLITRK1 SLC4A10 SLC18A2 AVPR1A TDO2 ADORA2A
CLCN6 USP46 SLC6A3 ADCYAP1R1 HSD17B4 PRSS12 ADCYAP1 DLGAP3 CACNA1C LRP5 DUSP1 GTF2I SEPTIN5 PRKN APP ATAT1 SNAP25 CSGALNACT1 KIF13A NPAS4 GRIN2A PRKCG MDK GABRG2 NTAN1
ASPA CER1 NPAS3 ARAF S100A10 HTR1A SCN8A MECP2 CHRNA7 SERPINI1 PRKCZ DRD1 EHMT1 FKBP5 IL1R1 SPPL3 GRM2 ATF7 IDS SYNGAP1 LYPD1 CSMD1 FMR1 MPST
